Organism: Caenorhabditis elegans
Source: WormEnrichr library GO Biological Process 2018
Set type: genes annotated to a Gene Ontology biological process

Genes (18):
irk-2, irk-1, nkb-3, catp-1, T04B8.5, B0303.11, kcc-2, catp-2, irk-3, catp-4, kcc-3, nkb-2, kcc-1, catp-3, eat-6, F10E7.9, nkb-1, nkcc-1

Gene list: potassium ion import (GO:0010107)
